GO term: N-acylneuraminate-9-phosphatase activity
Species: Danio rerio
Database: Gene Ontology annotations
Description: Catalysis of the reaction: N-acylneuraminate 9-phosphate + H2O = N-acylneuraminate + phosphate.
Identifier: GO:0050124
Parent terms: is a phosphatase activity
Aspect: molecular function
Evidence codes: IEA electronic annotation

Genes annotated directly (1):
- nanp (N-acetylneuraminic acid phosphatase): enables, IEA
